Organism: Homo sapiens
Source: Harmonizome dataset Klijn et al., Nat. Biotechnol., 2015 Cell Line Gene Expression Profiles
Set type: cell line
Association: gene-cell line associations by differential expression of gene across cell lines
Measurement: gene expression by RNA-seq

High expression (934):
FAM20A, LOXL3, ITGA9, ITGB5, HTRA2, MIA-RAB4B, ANKH, TMEM121, SNHG33, CHPF, DOCK4, APMAP, TNS2, SLC4A3, SLC5A3, P2RX6, DAP, SLC37A3, CHADL, ITGA10, WNK4, TMED4, SPRY4, CEMIP, PYROXD2,
SUSD5, WWP2, THSD4, SSR4P1, SLC26A2, MBTPS1, PLXNB3, TXNDC15, LOXL4, NFATC2, SRGAP2, MRPS6, KREMEN1, HEXB, SNX1, TMX4, MINDY4, ADAMTS4, PRR4, TMPRSS5, DNASE1L1, APP, OBSL1, FKBP9, KASH5,
NPAS2, TNC, MEGF8, SEMA4F, INMT-MINDY4, TMEM185A, GGT7, CSGALNACT1, ZKSCAN1, UCKL1-AS1, NRCAM, AFAP1L1, HIP1, CSPG4, CHSY1, SLC9A6, ITFG1, SNTB2, VAPB, CBX6, BCAP29, PNPLA3, ARAP3, ZCCHC24, PXYLP1,
RNF125, COLGALT1, SRGAP2B, PDK2, KIRREL1, PPP4R1L, SCRN1, MOSMO, SYNM, TTC23, METRN, ATP6AP1, WWTR1, PURB, RCN2, TMEM229B, CBX7, SPARC, MECP2, UBN1, LBX2-AS1, BFSP1, ACP6, P3H4, PLOD3,
SLCO4A1-AS1, PRR7, KANK1, NUCB1, COL9A3, GNE, CPQ, FZD1, GIGYF1, TP53I13, COL11A2, CNTNAP1, MMGT1, SLC36A1, SHROOM2, SULF2, CSRP1, CD99L2, NGFR, B3GNT7, P3H3, ERAP1, ATRAID, CDK2AP1, CTNNBIP1,
LAMB1, LINC00265, ZNF436, PCDHB14, ST3GAL5, IGF1R, SPATA13, CRELD1, ARSB, RELL1, ZCWPW1, CRELD2, ACSL3, FRG1BP, TNS3, PRR7-AS1, TRIM2, RCAN1, LINC00174, NUDCD3, FAM3C, LOC646778, SELENON, SGCE, ACP2,
FKBP14, TTYH1, OGFR, TCTN1, STX16-NPEPL1, PLCD4, PHF19, L1CAM, SLCO4A1, ARHGEF11, SLC1A1, HIVEP3, LOC100507131, ACHE, LOC283335, STX16, KBTBD2, C5orf15, PLBD2, C22orf46P, TCAF2, KIF13A, PDIA4, GNPTG, RHBDF1,
CREB5, NES, AQP1, SERPINE2, NCSTN, ATRN, SNED1, CENPBD1P, GALNT11, TECPR1, TSPAN4, SLC26A4, ANKRD40, LMAN2, KLHDC10, CNPY4, SNRPB2, BTD, TFAP2C, PCMTD2, PRH1-PRR4, ZNF532, TRIM62, FASTK, ST3GAL4,
UBXN2A, INPP5F, GALNT2, CCDC102A, FAXDC2, ALDH7A1, B4GALT6, MCAM, PMP22, PCDHB10, IGFBP7, LOC100286925, ZNF689, CADM4, SUMF2, SLC10A3, GNAS, SNX24, LIX1L, ITM2C, MGLL, CCNJL, PRKAR1A, FZD7, LOC100289097,
PIGS, F8, SLC12A4, ARHGEF2, CHST14, KCTD15, LOC100134091, CTSZ, VGF, TYRO3, LINC00673, C7orf25, UFSP1, TXK, PLAT, PSMG3-AS1, CFAP410, TMEM59L, SUN2, ELMO2, EXT2, HERPUD2, TRIOBP, SCARB2, CHPF2,
PIGT, GSN, MELTF, SNX10, MARVELD1, CA5B, HBP1, IGFBP3, ZNF652, RAB4B, THEM4, ATXN1, TOR1AIP1, MGAT5B, PAM, FLJ41757, SNX21, FOXD2, PPM1F, S100A4, XYLT2, ABTB1, LRATD2, KCNN4, MPG,
SELENOM, PDGFA, CYREN, ERO1B, CTSF, CD74, AGAP3, ERLEC1, HYOU1, MAN2A2, GBA1, EMD, LBX2, CALU, PLTP, SNAI1, ADARB1, COA1, CDK6, UGGT1, ATOH8, PCDH12, NPEPL1, UBE2Z, PRMT2,
SIK2, COL5A3, MELTF-AS1, P3H1, ORAI1, STK17A, EPHB3, PHLDB2, FAM3A, LAMC1, DPY19L1, HPS5, TMEM140, RAB22A, PREX1, MRGBP, HSPA6, DNAJC30, BCL9, CDK13, RTEL1, NBPF15, ANKRD54, BUD23, OGFOD3,
RNF215, POFUT1, GLG1, GDF11, COL27A1, BCAR3, HOXB7, MEIS3, UCKL1, TMEM158, THBS2, FITM2, ABHD2, CHAD, LRFN3, PLEKHA4, GBA1LP, TMEM116, RHBDD2, ANKRD31, SFXN3, MIR671, LOC145783, SPATA31H1, JAM3,
ABTB2, TTC19, CMC4, HCG11, HEMK2, ZC3H7A, ULK2, MIMS2, CABLES2, SHISA4, ITGA3, KLF9, ITGA6, MFGE8, BFAR, VPS41, HSBP1, MARCHF6, YPEL2, NOTCH4, SPATA20, ETV5, CALHM2, IDS, LPCAT2,
MALSU1, ZNF449, JMJD8, FBXO7, OPA3, ARHGAP31, VKORC1, TNRC6C, SEPTIN4, TBX10, FBXO32, HMGXB4, KLHL20, GLMP, H6PD, MICAL3, IL11RA, C22orf23, SEC14L2, LOC100510710, LMCD1, LOC100129046, NOS1AP, RNF157, GLB1L,
ARHGEF37, SLC17A7, PLEKHM3, PHC2, BACE2, GAA, MOGS, LINC01521, POFUT2, STK11IP, PGAP1, TCTN3, SLC30A5, TMED9, RNASEL, TMEM50B, SIL1, GBP2, DNTTIP1, MATN1, CHST6, MAN1B1, CHKB, FURIN, BPNT2,
MLEC, EXOC4, PPT2, IQGAP3, GDF1, VESTAR, ARHGEF40, SEZ6L2, APBA1, PITPNM2, FAM234A, MEPCE, VASH1, RCN3, LOC100506985, SDF4, EPHB4, TBX19, LOC100134368, PLOD1, VWA1, OAF, NCK2, ARFRP1, SIX5,
YWHAEP1, ELAPOR2, ZNF827, C5orf24, LZTR1, RNF216, CD59, HLA-DMA, BRSK1, SSPOP, CSTF1, IGIP, VMA21, POLR2J4, NF2, TMED3, EMC10, ARHGEF3, APLP1, SLC20A1, ACSS2, CDIPT, MYO9A, NLGN3, SEMA4C,
RNF157-AS1, PON2, MAGED2, IGSF8, FNDC3B, LRP6, TMEM248, PTPRA, SNPH, INKA2, S100A3, FIS1, METTL27, ZSCAN21, MTCP1, MIR4657, PLD3, CERS1, NAT14, ZSCAN25, HHAT, ZNF783, SCPEP1, LPP-AS2, DIXDC1,
LINC01547, FMNL3, HIPK2, FASTKD4, TCAF1, GUSB, TIAM1, PPT2-EGFL8, MGAT5, HAPLN3, ARHGAP5-AS1, RCAN3, HIBADH, TGOLN2, ZNF812P, CHKB-CPT1B, BIN3, ZNF200, ITPRIPL2, SLC35B1, ASIC1, FOXRED2, FUNDC2, LY6E, PDZD4,
TGFA, PPP1R3F, GATAD1, TRIB2, BOC, OTUD7B, CILK1, VAMP4, DDR2, SELENOS, SSR4, FKBP10, PDP1, RNF14, BBS9, MC1R, SPRED2, ZNF862, ATP6V0E2-AS1, CMTM7, FXYD5, CEP19, C1QTNF6, AGPAT1, SLC41A3,
INE2, GDI1, CREBRF, KDM7A-DT, LOC100507507, KDELR3, ATP8B2, ROPN1L, CIBAR1, TRPV2, COPG2, TOM1L2, TRIM9, VDR, NUP42, SH3PXD2A, SNORA5A, PDZD2, KIAA0319L, TMEM181, LOC100507547, SHC1, KRABD3, SPMIP4, DDX59,
DENND2B, SND1, H2AZ2, ZKSCAN5, URAHP, MKLN1-AS, ATP1B3, DHRS2, PILRB, GLCE, ECM1, APOBEC2, ZC3HAV1L, UBE2D4, MARCKSL1, SEPTIN7P2, ORAI2, SCNN1D, MAPK8IP1, AMIGO1, PYGB, KATNAL1, NR1H3, TPMT, STK10,
LINC00662, LDLRAD3, DYNC2I1, PRPF40B, MARF1, ATP5F1E, DUSP4, DNAH10, CEP41, ZNF436-AS1, LTBP3, NPTN, YKT6, CST3, ARSG, UBL4A, MROH8, MMP15, ANTXR1, PDPR, PGAM2, ZNF275, TNFRSF21, PLBD1, CPT1B,
PCOLCE, ABCC11, KIAA1549, TNRC6B, PCOLCE-AS1, HEG1, NFAT5, MSTO1, FBXW8, C1orf226, DPY19L3, ETNK2, MIR4709, POTEF, RAPH1, RAPGEF4, NDFIP1, KIFC3, SLMO2-ATP5E, ZNF746, STAG3, MAP7D3, DAG1, DCHS1, DIDO1,
GGCX, CABIN1, BCAP31, SLC6A6, B4GALNT1, TNFRSF19, LMF2, ZNF70, MIR3605, TBC1D10A, FAM50A, OARD1, JPH4, DNAJB11, DLX4, EBF4, RTF2, TIGD7, IFT27, JAZF1, SLC26A10P, DBNL, ARNT2, GCC1, CYB5D2,
SERINC3, HLA-DMB, DACT3, CUX1, CCDC149, ITGAX, LOC653739, POGLUT1, DYNLT3, ETV3, NRP1, PKIG, CARD19, SLC5A2, RTL8C, IGSF3, SHROOM1, BAIAP3, COG5, CPEB4, LOC100505951, CD276, EGFL8, MADD, NTN1,
GRK5, RUSF1, FGFR1, HTATSF1, FHDC1, TAMALIN, ARHGEF1, PCBP4, SH2B3, SGK1, HACL1, ZNF853, ZNF575, MIR1825, FEZ1, ZNF333, MMD, SOCS5, LAT, LAGE3, NPTXR, LMF1, FAM168A, JOSD2, DCPS,
DELE1, GPR137B, LRRC28, DENND5B, MAML2, KIAA1614, URGCP, CIC, ZDHHC14, OSBPL10, A1BG-AS1, PI4KB, LRWD1, SDC3, ATF6, UBALD2, CRIPT, LEPROT, IRGQ, SC5D, ZNF394, SPRY2, MINDY1, PPFIBP1, HOXA3,
MAN2C1, LINC00235, MATN1-AS1, IL17RD, IGFBP4, RPS10P7, SLC9A8, CDK19, PAXIP1-AS2, CREBL2, EFNB3, TTC31, COPA, POLR2J, ANKRD28, QPCTL, GARIN5A, MAP3K12, LAMB2, TCN2, CCNQ, MTCL2, PPP1R9B, ZC3H7B, KIF7,
ZNF767P, ZNF385A, SLC26A6, SPRED1, DZIP1L, ZNF655, PRRT1, SAMD14, ABCD1, DNAJC5, NFE2, HLCS, LOC100506136, GARRE1, PRNP, POGLUT3, AKAP12, TEP1, ACSF2, ZNF512B, TCEA2, ERBB3, SPAG9, ZNF785, MICALL1,
ORAI3, FAM89A, GPT, CD63, MAFF, RSAD1, ZSWIM4, SBF1, SSC5D, PFDN4, LOC642852, CNP, TTLL1, RAB36, TM4SF1, TEX22, C19orf12, ADGRG1, SRCIN1, CLIP3, FAM131B, FRMD5, PKD1L2, PLPPR2, DSTYK,
ASAP3, NPC2, CYB5R3, EMID1, MPZ, ZNF500, SMARCD3, DLK2, EFNA5, PTCHD3P1, PREP, NBR1, ADAT1, ANKIB1, EFR3B, PACSIN2, RTL8A, ADGRG4, KRIT1, PIGM, OSMR, PAQR4, SORL1, ETV1, ARHGEF6,
B4GALT7, STUB1, PDIA5, TAPBP, P4HA2, PIKFYVE, SPOP, RAB6B, PMS2P1, POFUT4, SNF8, WASL, ETV4, PMS2, EPHA4, CA11, TMEM167A, ADCY9, ATE1OSP, NRSN2, FLJ42351, DNAJB9, CCDC78, ST3GAL2, THAP5,
POLD2, TMEM198, SPRED3, POLR3GL, NEURL2, ZMAT3, COL2A1, HGSNAT, TGFB1I1, SEPT5-GP1BB, ATP2B4, YPEL3, CUL7, PODXL2, TRPC1, TRIM4, FHIP2B, TMEM230, TRPV4, IRF2BP1, PAQR6, AMOTL1, DDOST, S100A13, GSK3B,
GPR153, PCDH1, RABAC1, ITGA7, PDIA6, POM121C, HOXC6, LINC00310, SPECC1L, COQ8B, PDZD7, FKBP7, SH3TC1, NIPAL3, ARL2BP, PFN4, SLC23A2, MIR3652, SLC9A5, HTATSF1P2, LOC283887, SLC4A2, CUL1, CDK5, FAM20B,
STARD3NL, MAGEF1, ADAMTS7, TMEM185B, SGSH, WDR91, THAP7, ZNHIT1, MKRN1

Low expression (651):
PARGP1, UPF3B, GOLGA4, ZC3H15, MT-TQ, DIS3L2, RPS26, MRPL21, SLC3A2, INIP, WDSUB1, THAP4, TIMM23, FTH1P3, YARS2, PTGES3, SEPSECS-DT, PARG, ISOC1, APRG1, COPS9, OLA1, PRIM2, RBM45, PPP1R7,
ORC4, AGO3, CCDC59, MT-TI, NEDD1, USP3-AS1, NDUFA10, PGBD3, METAP1, HNRNPF, MRPS9, ATG4B, CSTF2, CYB5R4, MT-TF, SNX11, MRPS10, PIN4, OMA1, C9orf152, EIF4E2, PRPF40A, EEF1G, WASHC2A, USP3,
NACA2, SAXO6, RPS7, RBM44, KLF16, MAPK8, SLC38A5, MT-TS1, RAB8A, AKNA, MT-TD, SCAI, LLPH, RNPC3, RPL21, TRMT44, MRPL37, MPND, ESCO1, RAPSN, LEKR1, ING5, MRPS15, PSMA6, TMEM183BP,
RPP21, MITD1, ZNF487, ZNF165, QRSL1, ODC1, CHKA, MTRNR2L8, DPP3, OTUB1, OVGP1, MTO1, COPS8, CATSPERZ, NOPCHAP1, IFT54, ZNHIT3, TDG, C6orf136, MT-TT, LOC407835, WDR75, RPS3A, LOC732360, METAP1D,
NEK9, PHOSPHO2, LSM12, MRPL11, RAD51B, TOR2A, TRMT11, HNRNPC, HDAC8, PPIG, AUH, CCT2, CARNMT1, ZRANB3, PTBP3, PITHD1, SERBP1, BCAS2, EIF2S3, HNRNPA3, JPT1, ECSIT, USP15, RCE1, TRIM39-RPP21,
TLDC2, ZNF280D, TIMM10, PPIL3, NOL10, MTFR2, CS, KAT5, SMS, FAM32A, RPL23P8, GJA9-MYCBP, FPGS, PSMD14, KATNBL1, ZCCHC4, CFAP206, H2AZ1, SMG1P2, ALG10, COA8, GIGYF2, KIF9, RPL9, PUS7L,
MYCBP, MTHFD2L, PMCH, RPL39, SNORD14B, SNORD31, RDH10, TBC1D22B, ERCC6, BCLAF3, MRPS5, YAF2, MRPS35, UQCRHL, MTRF1, DNAJC7, LOC646021, LTO1, AMHR2, HSP90AB3P, PANX1, IPPK, MT-TA, AKR1A1, MRPL1,
SEPTIN2, CCDC138, NPEPPS, YWHAQ, CHORDC1, OCIAD2, BANF1, SPCS2, RPL36A, EIPR1, SNORD21, PNRC2, LOC728323, ABCB7, UBE2N, TBK1, C1orf174, ABCC2, PARPBP, CNTF, UBA6, UBE3D, CMAS, LNX1, TEFM,
KCNJ13, RAB3IP, PCBP2, GUSBP2, PKIB, DUSP28, LOC440434, PHKA2-AS1, FASTKD1, TBX21, XRRA1, TDP1, SLC35A3, SLC67A2, RAN, NKRF, COMMD8, RABEPK, NAA15, CKS2, SNORD36B, SKOR1, VEZT, RPP40, SRPK1,
NUP107, MCU, DDX18, ZNF823, CHCHD1, LOC100130987, RBM39, NUP37, C4orf33, ABHD18, NDC1, PGK1, RPL7, TGM1, SNORD26, SLC7A5, PIP4K2A, PASK, METTL5, CAMKK1, RBM41, LACTB, IDNK, STK25, CHAC2,
CEP128, LRTOMT, FIG4, HNRNPA3P1, PPP1R14B, EIF2S1, RASGRF2, ALX3, MIX23, COQ3, AFG2B, RDH12, GSR, LOC100133315, SPG21, NPIPB5, ABRACL, NOL7, NPPA, MT-TN, SASS6, ING2, SF3B2, RPP38, EFCAB11,
GPX1, TXLNG, ADPRS, PDSS1, PPA1, DTYMK, SLC7A1, ASTE1, SNRPF, GTPBP8, ABRAXAS2, ZDHHC2, SOWAHD, PATL1, RPF1, KIAA1958, TIMCC, PITX1, TRPV1, ZNF296, HDLBP, TRIT1, TRMT10A, RPS15AP10, DNA2,
SPCS2P4, LOC100129781, TTC27, NDUFA9, NUP35, NHERF1, DLG1-AS1, RUFY3, SNORD36A, COX7B, ANKRD49, TMEM52, SGMS1, TNFRSF10A-DT, RAB21, C1orf50, ZNF143, REPS1, CEBPZOS, LYL1, TLK1, HSH2D, LIAS, ATP6V1G2-DDX39B, PUS10,
EXOSC7, SCFD1, DDX39B, GEMIN2, ORC3, JAK3, PLPBP, POC1B, ATP5F1B, ZBTB12, OPLAH, VPS51, ABITRAM, PPIF, PRPF4, NCKAP1L, BTBD10, TPRKB, RBBP7, RFK, SAMHD1, NBR2, RAD51AP1, SSB, FARS2,
CXXC1, TMPO, PPID, PSMC6, ZNHIT2, MBP, NAA35, GLRX2, CWC22, ANAPC15, SET, APOM, SLA2, MTND2P28, TRIM33, THOC2, FAM86C1P, KANSL2, CEP76, LOC100506314, PSMA1, MRPL42P5, ZUP1, SLC7A11-AS1, RBMX2,
LRRFIP1, CUTC, PRPS2, ASB1, PGAM5, FBXO36, R3HDM1, MIR3656, ZRSR2, MRPL52, MT-TM, WASHC2C, LOC100335030, RPSA, CSNK1G1, IL18BP, AP1AR, THUMPD3-AS1, FERMT3, METTL15, ANKRD42, ALKBH1, ZNF195, LOX, BID,
SNORA2C, TIAL1, MAP3K14-AS1, ZNG1B, NDUFAF4, NCOA4, DDX10, MIR1291, PIGU, ARF2P, RAD23B, PDCL3, SS18L2, ATG4A, GCH1, RPL41, ANKAR, UBE2D1, TALDO1, C17orf75, SNORD15B, PER2, PYM1, TMC5, HSBP1L1,
AP1S3, SATL1, SCLY, EIF5B, GIN1, UCHL3, YY2, TAF5, TTC9C, EIF4E, SNORA7A, MRPS31, TIMM8A, LOC729162, ZNHIT6, NDUFA12, LHPP, AGAP6, MAP3K15, ISG15, EMC9, SNORD22, PLRG1, NOSTRIN, LOC100129215,
BAZ1A, NACA, DCAF5, IGBP1, TBPL1, INTS4, MTA2, KPNB1, RCC1, MRPL58, ASNSD1, PNN, SP6, ILKAP, ADORA2B, WDR38, PNP, LOC284837, NUP188, DDX47, TMEM144, GSDMA, ZNF674, SNRPD1, RTBDN,
TCP10L, ATP5PB, SSU72, NIPSNAP3A, PIAS4, DDX3X, CCDC112, PCP2, ELP4, IRAK4, TFAM, FAAHP1, TSLIG1, UBAC1, TNFAIP8, KHDRBS1, DCAF13P3, SNORD25, CCDC73, NUDCD1, LARP1B, PAK6, LOC389906, NUDT4B, MAGOH,
ZNG1A, GSTCD, BEND3P3, KIF18A, METTL14, ACTR6, HACD2, TCIRG1, PGAM1, TDP2, GORASP2, ESRRA, MORN1, DNTTIP2, ECHDC2, SUCLA2, UBE2K, PA2G4P4, DDIAS, FKBP3, ZNF280C, PSMG2, RABL6, DNAJC9, DOHH,
NAA30, NONO, SLC25A3, INTS12, SNHG1, ARPC5L, SNORD24, FARP2, PARS2, C12orf60, POMT1, SLC25A19, THOC1, FBRSL1, TXN, AQR, LOC100505549, CEP83, TMEM69, MT-TP, CCNK, DCAF4, LOC400590, VCPKMT, TMEM223,
TUBA4A, MLH3, TMEM217, ZNF207, SLC25A5, FAM204A, ZSCAN16, ZNF69, SNHG10, ZNF430, UPF2, SLC25A10, SNORD36C, NR2C1, EEF1A1, ZRANB2-AS1, MFAP1, EXOSC8, HROB, SLC38A1, RGS2, SNORC, RHBDL2, ZNF20, EXD3,
SNORD27, TRAPPC2, SNORD49B, FAU, CDC73, DENND2D, TUBA8, MRPS16, XPOT, CBLB, SIRT7, TRIM26, RRM2, FDX2, ZNRD2, HNRNPU, C2CD2, HIBCH, LEO1, UBE2F-SCLY, LURAP1L, NBDY, AHSA1, ZFAND4, GLA,
ZSCAN9, POLR2G, SNORD45A, ZNF431, TMEM70, TIMM23B, RFESD, EIF3M, PRKX, ZBTB49, PTPN2, RNF169, REXO4, C6orf163, LRRC37A2, POLD3, LOC649330, MRPL45, RASSF7, CHAC1, ADAT2, CCDC43, DLGAP5, PSMA3, EIF1AD,
TRMO, MKNK2, ASS1, CENPP, MT-CO1, RIPK2, JADE3, UCHL5, EID3, PAK1IP1, LOC401127, CCDC93, AKAP5, CPSF3, MRPL48, STK17B, METAP2, SNORD34, TRAPPC3, FRRS1, HSP90AA1, SLC15A4, LINC00630, TCP1, POLR1C,
SLC22A1

Gene set: HS 695T
disease: amelanotic melanoma (skin primary) (Cell Line Ontology, CLO_0004053)
